SNAPC5 (small nuclear RNA activating complex polypeptide 5)
Homo sapiens, ChEA3 tissue library, retina

Content: genes co-expressed with the factor in samples of this tissue

Co-expressed genes (300):
GABARAPL2, COX17, APOO, BEX2, C15orf61, NDUFV2, BBS4, SEC11C, ABHD10, SELENOK, PIP4P1, ROGDI, SNRPN, BEX5, SLC25A4, C19orf81, DHPS, ARL3, GNAZ, LIN7B, KAT5, NRN1L, NRTN, CIPC, PLEKHB1,
NGRN, SPINK4, SMDT1, SH3GL2, CFAP20, MTIF3, UQCRH, NECAP1, SPAG7, FAM120B, COX5A, COX7A1, CHCHD10, UQCRQ, TRAC, GLS2, ATP6V0B, ZFR2, CFC1, ATP5IF1, RTBDN, GET1, CALY, RANGRF, MYL4,
PHYH, NDUFA6, RTN4RL1, NDUFAB1, ATP5PF, SPCS1, C18ORF21, CDIPTOSP, PEBP4, TCEAL2, TCEAL6, AANAT, YJU2, SNCB, CDIP1, TSPAN3, B4GAT1, MORN5, LCMT2, TUSC2, TRAJ49, NDUFB3, MXRA7, AP3S2, GNG13,
DTNBP1, BACC1, OR13J1, MT3, RSPH1, VOPP1, DHRS13, SMIM45, ATP5ME, REEP6, HIRIP3, VDAC1, MARCHF9, YPEL3, TSPAN7, DDRGK1, CNRIP1, CLCNKA, CDK5R2, ASPDH, ZNF385A, ZSCAN18, LBHD1, TMCC2, BBOF1,
NUDT16L1, NDFIP1, CLMB, DYM, GUCA1C, EID2, RCAN2, CPLX3, EIF4E1B, PET100, AKAP8L, RP11-358N4.3, NDUFB9, TAFA3, IDH3A, AMIGO1, AMACR, ASB8, HCN1, ARR3, CPNE6, PPP1R7, UQCRC2, RAI2, PCP4,
POLR2I, MAK, VAMP2, PRRT1, LIN7A, SDHAF1, ABCG4, DRD4, HIGD1A, PDE6G, SDR39U1, ENO2, SNAP25, BLOC1S1, DEMA1, ESPN, COPS9, RNF157, RDH8, IDI2, PCSK1N, SPEF1, BSCL2, COX5B, INAFM1,
LAPTM4B, SLN, PPP1R3F, ANAPC16, RPP25, HPCA, FXR2, IFI27L2, ANKRD33, GPR137B, OPN1MW2, NAPB, UBE2QL1, LGALSL, KBTBD4, OSBP2, RETREG3, RBM23, MTATP6P1, SNAP91, DNAJC27, TMEM108, SCAMP5, SLC46A3, ATP6V0A1,
MRPS7, USP2, NME1-NME2, USP11, PAQR4, CYTH1, RAB3A, MAPK4, SLC38A3, SEPTIN4, SLC32A1, MESP1, NAA38, DYNLRB1, GABARAPL1, GOT1, MAGEF1, DBP, CFAP36, NR1D1, PIGH, ENPP5, FEV, RDH12, ENDOV,
RGS9BP, LRTM1, ZMYND12, PRNP, JPH3, MOAP1, DNAJC18, TOMM70, BICRAL, RASGRF1, TMEM138, COX4I1, CYGB, RTL8B, MAP4K1, RAB18, SYNGR1, PPM1H, COBLL1, TCEAL5, PVALB, GBA2, PPA1, SYNDIG1L, KRI1,
TSR2, GNAO1, PTPRN, ADIPOR1, SAXO5, GABRD, FIMP1, TLCD3B, NSF, SLC17A7, COX10, MAP7D2, C1QL2, COXFA4, POC5, MAP1LC3A, ISCA1, SKIC8, ACOT13, ADPRM, CABP4, HSPB6, OSCP1, CDS1, MRPL20,
DCXR, GPS2, PNMA8B, ENOPH1, AP3M2, VAT1L, ATP6V1E1, TRBC2, SULT4A1, IQSEC1, KAT8, STXBP1, MPC2, NEURL1, ZCCHC17, NXPH3, SMIM7, PRR35, TSHZ1, SAT2, ZNF787, C1orf122, LAMTOR5, CCDC12, TXNL1,
ABHD6, NXNL1, CYMP, NAP1L2, RP11-505K9.4, COA3, DHRS7, ALDOC, LPCAT1, FBXW4, POU6F1, COX7A2, MRFAP1L1, PCBP3, ST3GAL5, GOLGA2P1, PACSIN1, MCF2, CAMTA1, SMIM10L2A, DOK5, SIRT3, GRINA, SELENOS, DGCR6
